# lung small cell carcinoma

Organism: Rattus norvegicus
Source: Alliance of Genome Resources disease annotations
Evidence codes: IEA electronic annotation

A lung carcinoma that has material basis in primitive-appearing cells that are smaller than normal cells and is located in the lung.

Associated genes (44):
- Hspa1b (heat shock protein family A (Hsp70) member 1B): implicated via orthology, IEA based on HSPA1B (Hsa)
- Acvr1b (activin A receptor type 1B): implicated via orthology, IEA based on ACVR1B (Hsa)
- Cdkn1b (cyclin-dependent kinase inhibitor 1B): marker via orthology, IEA based on CDKN1B (Hsa)
- Lamb3 (laminin subunit beta 3): implicated via orthology, IEA based on LAMB3 (Hsa)
- Eef2 (eukaryotic translation elongation factor 2): marker via orthology, IEA based on EEF2 (Hsa)
- Apoc3 (apolipoprotein C3): marker via orthology, IEA based on APOC3 (Hsa)
- Mtor (mechanistic target of rapamycin kinase): implicated via orthology, IEA based on MTOR (Hsa)
- Kmt2d (lysine methyltransferase 2D): implicated via orthology, IEA based on KMT2D (Hsa)
- Hbb-bt (hemoglobin, beta adult t chain): implicated via orthology, IEA based on HBB (Hsa)
- Chrna3 (cholinergic receptor nicotinic alpha 3 subunit): implicated via orthology, IEA based on CHRNA3 (Hsa) | marker via orthology, IEA based on CHRNA3 (Hsa)
- Rarb (retinoic acid receptor, beta): implicated via orthology, IEA based on RARB (Hsa)
- Bcl2 (BCL2, apoptosis regulator): implicated via orthology, IEA based on BCL2 (Hsa)
- Axin2 (axin 2): implicated via orthology, IEA based on AXIN2 (Hsa)
- Trpa1 (transient receptor potential cation channel, subfamily A, member 1): marker via orthology, IEA based on TRPA1 (Hsa)
- Kdm6a (lysine demethylase 6A): implicated via orthology, IEA based on KDM6A (Hsa)
- Ccnd1 (cyclin D1): implicated via orthology, IEA based on CCND1 (Hsa)
- Cyp24a1 (cytochrome P450, family 24, subfamily a, polypeptide 1): implicated via orthology, IEA based on CYP24A1 (Hsa)
- Fat1 (FAT atypical cadherin 1): implicated via orthology, IEA based on FAT1 (Hsa)
- E2f1 (E2F transcription factor 1): marker via orthology, IEA based on E2F1 (Hsa) | implicated via orthology, IEA based on E2F1 (Hsa)
- Foxa1 (forkhead box A1): marker via orthology, IEA based on FOXA1 (Hsa)
- Ptk2 (protein tyrosine kinase 2): marker via orthology, IEA based on PTK2 (Hsa) | implicated via orthology, IEA based on PTK2 (Hsa)
- Csf1r (colony stimulating factor 1 receptor): marker via orthology, IEA based on CSF1R (Hsa)
- Chrna9 (cholinergic receptor nicotinic alpha 9 subunit): implicated via orthology, IEA based on CHRNA9 (Hsa)
- Atm (ATM serine/threonine kinase): implicated via orthology, IEA based on ATM (Hsa)
- Mthfr (methylenetetrahydrofolate reductase): implicated via orthology, IEA based on MTHFR (Hsa)
- Dnmt3b (DNA methyltransferase 3 beta): implicated via orthology, IEA based on DNMT3B (Hsa)
- Apoa1 (apolipoprotein A1): marker via orthology, IEA based on APOA1 (Hsa)
- Rad52 (RAD52 DNA repair protein): implicated via orthology, IEA based on RAD52 (Hsa)
- Pik3r1 (phosphoinositide-3-kinase regulatory subunit 1): implicated via orthology, IEA based on PIK3R1 (Hsa)
- Hbb-b1 (hemoglobin, beta adult major chain): implicated via orthology, IEA based on HBB (Hsa)
- Xpo5 (exportin 5): implicated via orthology, IEA based on XPO5 (Hsa)
- Chrna5 (cholinergic receptor nicotinic alpha 5 subunit): marker via orthology, IEA based on CHRNA5 (Hsa)
- Max (MYC associated transcriptional regulator X): implicated via orthology, IEA based on MAX (Hsa)
- Lamc2 (laminin subunit gamma 2): implicated via orthology, IEA based on LAMC2 (Hsa)
- Rictor (RPTOR independent companion of MTOR, complex 2): marker via orthology, IEA based on RICTOR (Hsa)
- Itgb1 (integrin subunit beta 1): marker via orthology, IEA based on ITGB1 (Hsa)
- Chrnb4 (cholinergic receptor nicotinic beta 4 subunit): marker via orthology, IEA based on CHRNB4 (Hsa)
- Lama3 (laminin subunit alpha 3): implicated via orthology, IEA based on LAMA3 (Hsa)
- Pbrm1 (polybromo 1): implicated via orthology, IEA based on PBRM1 (Hsa)
- Tp73 (tumor protein p73): implicated via orthology, IEA based on TP73 (Hsa)
- Grp (gastrin releasing peptide): marker via orthology, IEA based on GRP (Hsa)
- Hbbl1 (hemoglobin subunit beta like 1): implicated via orthology, IEA based on HBB (Hsa)
- Skp2 (S-phase kinase associated protein 2): marker via orthology, IEA based on SKP2 (Hsa)
- Atrx (ATRX, chromatin remodeler): implicated via orthology, IEA based on ATRX (Hsa)

Identifier: DOID:5409
Synonyms: oat cell carcinoma of lung; oat cell lung cancer; small cell cancer of the lung; small cell carcinoma of lung; small cell lung cancer; small cell neuroendocrine carcinoma
Parent terms: is a small cell carcinoma; is a neuroendocrine carcinoma; is a bronchus carcinoma; is a lung carcinoma
